Organism: Rattus norvegicus
Source: Alliance of Genome Resources disease annotations
Evidence codes: IEA electronic annotation

Associated genes (1):
- Ganab (glucosidase II alpha subunit): implicated via orthology, IEA based on GANAB (Hsa)

Disease: polycystic kidney disease 3
A autosomal dominant polycystic kidney disease that has material basis in autosomal dominant inheritance of mutation in the GANAB gene on chromosome 11q12.3.
Identifier: DOID:0110860
Synonyms: adult polycystic kidney disease, type 3; adult polycystic kidney disease, type III; APKD3; PKD3; polycystic kidney disease 3 with or without polycystic liver disease
Parent terms: is a autosomal dominant polycystic kidney disease
